EVSAT
Homo sapiens, Harmonizome dataset CCLE Cell Line Gene CNV Profiles

Set type: cell line
Association: gene-cell line associations by copy number variation of gene across cell lines
Measurement: copy number variation by microarray

High copy number (1260):
SNX31, LINC02209, ANKRD46, ACYP1, MIR4533, MIR646HG, CDH26, EDN3, DCSTAMP, GCNT7, RTF2, FAM209B, FAM209A, AURKA, CASS4, CSTF1, MC3R, CBLN4, ASTL, DUSP2, ADRA2B, ICOS, CD28, CTLA4, CYP20A1,
RAPH1, ABI2, PPP1R3D, FAM217B, SYCP2, KCNS2, KCNV1, MIMS2, SYBU, LRRCC1, ZNF831, CTSZ, ATP5F1E, TUBB1, SLMO2-ATP5E, PRELID3B, NELFCD, GNAS, CTHRC1, SLC25A32, DCAF13, FZD6, NBEAL1, NR2C1, LRP12,
LINC00589, LOC100506384, PHACTR3, TFAP2C, MIR4325, SPO11, MTRNR2L3, MIR875, MIR599, RNF19A, COX6C, RGS22, MIR4471, FBXO43, POLR2K, EBAG9, APCDD1L-DT, APCDD1L, NPEPL1, STX16-NPEPL1, STX16, MIR296, MIR298, GNAS-AS1, RSPO2,
NUTM2A-AS1, MIR3151, BAALC-AS1, NIPAL2, RAB22A, VAPB, ATP6V1C1, BAALC-AS2, CIMIP1, PPP4R1L, CTCFL, MIR4532, ZBP1, PCK1, PMEPA1, RBM38, RAE1, MIR5680, DPYS, KLF10, PABPC1, SLEAR, PKHD1L1, OSR2, STK3,
MOGAT1, NACA4P, YWHAZ, SPAG1, EIF3E, BAALC, LOC100287704, TSHZ2, ZNF733P, MIPOL1, MIR548D1, MIR548AA1, AZIN1, MIR548A3, RRM2B, ABRA, MIR4756, SUMO1P1, PFDN4, CYP24A1, DOK5, FARSB, BMP7, ZNF706, ZNF217,
EMC2, TMEM74, ODF1, UBR5, RIMS2, MRPS28, RPP40, ZFPM2, PPP1R3G, MIR3691, ECI2, LYRM4, PRP4K, FAM217A, FAM50B, TEX56P, CNKSR2, THADA, MIR4639, MYLIP, F13A1, NRN1, VPS13B, SSR1, SNRNP48,
DSP, GMPR, TRIM64, MIR4645, UPK3BL1, POLR2J2, GABRD, LOC100129534, PANX1, TPD52, SYPL1, CDHR3, NAMPT, CDYL, PXDC1, ZBTB10, FOXQ1, SERPINB1, LINC01600, GMDS-DT, FOXF2, FOXC1, WRNIP1, BMP6, GRHL2,
TXNDC5, DLD, HULC, SLC35B3, LOC100506207, ANGPT1, ATXN1, PMS2P5, STAG3L2, IRF4, GTF2IRD2, KAAG1, MRS2, NCF1, STMND1, LY86-AS1, SCARNA27, EEF1E1, BLOC1S5, EEF1E1-BLOC1S5, PIP5K1P1, LHFPL3-AS1, KMT2E-AS1, BLOC1S5-TXNDC5, SRPK2,
TMEM14B, TMEM14C, MAK, LAMB1, LAMB4, EFCAB10, RINT1, ATXN7L1, RBM24, SPDYE7P, SYCP2L, FNDC10, MIB2, GCM2, SSU72, RER1, SERPINB6, LINC01011, TUBB2B, SERPINB9, PEX10, SERPINB9P1, BPHL, TUBB2A, LOC100507194,
NQO2, HTATSF1P2, RIPK1, NRSN1, TMEM52, CALML6, OXR1, MORN1, SKI, FAAP20, NCALD, HES5, PRXL2B, LOC115110, PLCH2, TNFRSF14, PANK4, MMEL1, NSUN5P2, DTNBP1, LIMK1, METTL27, CLDN4, CLDN3, ABHD11,
BICDL3P, POM121, MIR4284, ELN, TMEM270, EIF4H, LAT2, MIR590, RFC2, VPS37D, TTC34, MYLK4, ASL, PNPLA8, TDP2, KDM1B, CRCP, TRPS1, SLC26A3, CBLL1, HBP1, TFAP2A, TFAP2A-AS1, MIR5689, LINC00518,
GCNT2, LHFPL3-AS2, RHBDD2, MIR4651, GTF2I, SNORA14A, PIK3CG, PRKAR2B, CASTOR2, TMEM120A, POR, SBDS, TMEM248, LINC01005, MDH2, LOC493754, NCF1C, GTF2IRD2B, RCC1L, TPMT, NHLRC1, MLXIPL, TBL2, BCL7B, LINC00174,
RREB1, ALDH5A1, KIAA0319, GUSB, SNORA22, CCT6A2P, GPLD1, STX1A, VKORC1L1, DNAJC30, FZD9, BAZ1B, STYXL1, BUD23, LY86, CCL26, LINC01004, GTF2IRD1P1, KMT2E, RABGEF1, STAG3L3, NCF1B, CCL24, CLIP2, YWHAEP1,
ZNF680, ATAD3A, TMEM240, LOC641746, ZNF107, ZNF704, FKBP6, LOC285768, CFAP74, LOC100130357, TBC1D7, PSMG4, GFOD1, SLC35E2B, MMP23B, MIR3914-1, MIR3914-2, NADK, ZNF727, ELOVL2, PRKCZ, ELOVL2-AS1, HUS1B, C6orf52, MIR3654,
STAG3L1, TRIM74, TRIM73, TRIM50, LUZP2, NSUN5P1, SPDYE5, POM121C, TMEM168, GTF2IRD2P1, ZNF277, NSUN5, ZNF679, CTTNBP2NL, CAP2, KCTD7, LINC02903, DNAJB9, THAP5, SLC26A4-AS1, DUS4L, BCAP29, SLC26A4, ACOT13, LRRN3,
FDPSP2, ZNF138, COG5, GPR22, ZNF117, ZNF273, ERV3-1, DTX2, CCT6A3P, INTS4P2, GTF2IRD1, LOC441242, FAM8A1, ZNF735, RIOK1, GALNT17, ARMC10, NAPEPLD, RPL19P12, PMPCB, PSMC2, DNAJC2, SLC26A5, LRRC17, FBXL13,
EDN1, HIVEP1, RELN, ZNF736, PAK1IP1, EIF3H, LOC100289561, MIR4285, ORAI2, SPDYE6, PRKRIP1, MIR5090, MIR4467, ALKBH4, LRWD1, POLR2J, LOC148413, MRPL20, CCNL2, MXRA8, AURKAIP1, VWA1, ANKRD65, TMEM278, ATAD3C,
ATAD3B, ERVFRD-1, SMIM13, TMEM170B, CD83, MCUR1, NOL7, RANBP9, RNF182, POLR2J3, STAG3L4, PMS2P4, SH2B2, LOC100630923, NEDD9, CUX1, SBDSP1, ORC5, ZNF92, PTCHD1-AS, PMS2P3, SAMTOR, NFIX, FAM185A, GPR85,
SMIM30, SRRM3, HSPB1, YWHAG, SSC4D, LSMEM1, IFRD1, SLC22A23, ZP3, GMDS, NUP153, EIF3IP1, CPTP, TAS1R3, DVL1, INTS11, PUSL1, HDGFL1, ACAP3, CD24, KIF1B, DOCK4, PPP1R3A, PRL, MYL10,
ADTRP, NBAT1, PUS7, PHACTR1, LINC00536, SIRT5, MIR548A1, MMP23A, RASA4, C1orf159, DPY19L2P2, SPDYE2B, SPDYE2, POMZP3, ID4, MBOAT1, DEK, RNF144B, MOGAT3, VGF, AP1S1, NAT16, SERPINE1, MIR4653, TRIM56,
MUC12, MUC17, SCNN1D, LINC01342, MIR429, MIR200A, MIR200B, SOX4, RNU6-16P, EDNRB, GNB1, MIR3665, CRACD, SCEL, LINC00446, SLAIN1, FSHB, PLOD3, FIS1, ZNHIT1, CLDN15, IFT22, MGC72080, FGL2, MIR3666,
UBQLN2, HBS1L, UFSP1, SRRT, TRIP6, EPHB4, SLC12A9, ACHE, VEGFA, LINC01512, LINC03040, BHLHA15, CCDC146, TRIP13, LMTK2, MRPL14, IMMP2L, MIR610, POP7, KIF18A, GNB2, GIGYF1, PILRB, TFR2, PCOLCE,
MOSPD3, ACTL6B, SAP25, LRCH4, PCOLCE-AS1, FBXO24, AGFG2, PILRA, SPACDR, MEPCE, PPP1R35, TSC22D4, NYAP1, ZCWPW1, PMS2P1, SPDYE3, GPC2, PVRIG, COPS6, TRAPPC14, CNPY4, GAL3ST4, CASTOR3P, STAG3, MBLAC1,
MIR4658, LAMTOR4, TAF6, AP4M1, MIR93, MIR106B, MCM7, MIR25, ZKSCAN1, ZNF3, ZSCAN21, MIR4457, CLPTM1L, SEMA5A, FBXL3, CLN5, TNFRSF18, TTLL10, B3GALT6, SDF4, TNFRSF4, MYCBP2-AS1, FOXP2, KCNA4, TMEM63B,
CAPN11, AZGP1P1, AZGP1, ATP5MF, CPSF4, ATP5MF-PTCD1, GJC3, TRIM4, OR2AE1, PTCD1, BUD31, SLC6A3, BCDIN3D-AS1, BCDIN3D, HHIPL1, NCKAP5L, GSAP, KIF13A, EXOC2, MIR5692C2, CYP3A43, CYP3A4, HAS2-AS1, HAS2, ARL14EP,
ZKSCAN5, ZNF394, TMEM225B, ZSCAN25, CYP3A5, CYP3A7, ZNF789, ASNS, ZNF655, CYP3A7-CYP3A51P, ZBED8L, MYCBP2, BDNF, SACK1A-AS1, ZHX2, BRI3, MRPS18A, TECPR1, BRD9, SAMD9, SOCS2-AS1, SOCS2, TAC1, E2F3, MDFIC,
CAGE1, RSPH9, C1QTNF12, UBE2J2, PDAP1, LOC283332, FAIM2, TPST1, APTR, MIR4635, RSBN1L, LOC100506688, NKD2, PTPN12, CASC15, ANKRD7, LSM8, MTERF1, AKAP9, CYP51A1, LRRD1, GATAD1, ANKIB1, MPPED2, MGC16142,
RBM48, KRIT1, PEX1, DLX5, DLX6, DLX6-AS1, CDKAL1, EIF3M, SEM1, DERL1, SACK1A, MIR4663, C8orf76, TBC1D31, HEPACAM2, CALN1, SAMD9L, TFPI2, GNGT1, TMEM60, PHTF2, JARID2, EPO, GNG11, SDHAF3,
WT1-AS, KIRREL3-AS2, NPTX2, RPL13AP17, METTL15, LINC00331, ARPC1A, ARPC1B, SLC6A19, PRDM14, AQP2, SLITRK1, AQP6, AQP5, ZAN, RACGAP1, RCN1, CRADD, AUTS2, DCDC1, CTTNBP2, YY2, IMMP1L, PAX6, CPNE4,
DNAJC24, TYW1B, MTBP, BAIAP2L1, PLA2G2D, NRCAM, PLA2G2E, OTUD3, PLA2G2A, PLA2G5, LIN7C, BDNF-AS, RNU6-69P, VPS50, MYH16, BET1, CAV2, CAV1, KPNA7, CFTR, TMEM130, MIR3609, TES, TFEC, ELP4,
MIR548M, MIR4652, MIR489, MIR653, CALCR, KLHL38, WT1, LOC100506136, NDFIP2-AS1, SLC6A18, MIR3167, KIRREL3-AS3, ST7-OT3, RBM26-AS1, ST7-AS2, WNT2, ASZ1, POU4F1, MIR5708, OBI1, PAX6-AS1, SLITRK6, RNF139, TYW2, LINC00964,
ZNF572, SQLE, ZDHHC8BP, COL1A2, SNX19, ZNF596, LOC541473, ANXA13, ZHX1, ZHX1-C8orf76, CSMD3, FAM133B, LINC00333, AKR7A2, CCDC73, PRRG4, LOC100288748, RNF186, CCDC34, LGR4, TAF9B, RBM26, HTR6, NBL1, TENT5D,
TMCO4, CYSLTR1, GPR174, P2RY10, ITM2A, LPAR4, MIR4328, RTL3, TBX22, FER1L6-AS1, ATAD2, NTAQ1, NDFIP2, MRPL13, TERT, FAM91A1, PLEKHF2, XKR9, LOC286190, TRAM1, LACTB2, SLC66A1, CDK6, LOC100500773, GDF6,
MICOS10, MICOS10-NBL1, NCOA2, MSC, ST7-AS1, ST7-OT4, TATDN1, NFRKB, TMEM45B, TRPA1, DDTL, EMC1, AKR7A3, MRTO4, LOC100506730, SPRY2, UBR4, MBTPS2, SMPX, KLHL34, CAPZA2, ADAMTS15, APLP2, ST14, DDT,
DTX2P1-UPK3BP1-PMS2P11, CASD1, MTSS1, MIR4695, ALDH4A1, TAS1R2, NDUFB9, LINC00351, SMURF1, INTS8, FARS2, PRDM10-DT, SNTB1, MIR591, PEG10, SGCE, CDK5R2, ADAMTS8, ZBTB44, FBXO32, PTH2R, CHPF, MIR3132, UGT2B28, ASIC4,
TSPYL5, NDUFAF6, TP53INP1, PDK4, MIR3150B, MIR3150A, PON1, CCNE2, LINC01298, TMEM65, PON2, PON3, ASB4, DEPTOR, MIR4776-2, MIR4776-1, ST7, LOC100132891, RNY4, GNAT3, AKR7L, MIR4268, SMS, WNT6, WNT10A,
LOC392232, LINC01963, KIRREL3, PAX7, ESRP1, PRDM10, QSER1, TRIB1, BARD1, FER1L6, GSTT2B, MUC15, BBOX1, SLC5A12, FIBIN, DES, GMPPA, SPEG, ABCB6, PGK1, TRRAP, COL14A1, MIR3131, CRYBA2, CFAP65,
IHH, LOC100129175, FEV, LINC00608, MIR375, ATG9A, TMEM198, SLC4A3, HEXD, UTS2R, LOC100130451, MTDH, LMO2, IKZF2, CAPZB, DNPEP, CYP27A1, PRKAG3, NSMCE2, MARCHF4, TMEM169, XRCC5, RAD51B, LINC00433, PMS2P9,
SLCO5A1, DEPDC7, DPY19L4, CXCR1, CNOT9, SLC35F2, CFAP418, NHEJ1, SLC23A3, ZFAND2B, RETREG2, CNPPD1, SLC25A13, MET, COL26A1, UBE2W, LY96, TMEM70, ELOC, RPL30, SNORA72, C11orf91, CD59, DYNC1I1, TERF1,
RIDA, TEX19, CD7, SECTM1, SBSPON, HMGN5, SH3BGRL, BRWD3, RESP18, MREG, MIR153-1, STK16, DNAJB2, GLB1L, ANKZF1, PTPRN, TUBA4A, TUBA4B, ERICH5, SEMA3C, PECR, OBSL1, INHA, STK11IP, PI15,
RPL7, CRISPLD1, RDH10, STAU2-AS1, LAPTM4B, MAGI2-AS3, PPP1R9A, MAP2, PTPN5, UNC80, GPBAR1, AAMP, PNKD, ARPC2, CATIP, TMBIM1, JPH1, HGF, TTLL4, GDAP1, STK36, RNF25, PLCD4, ZNF142, BCS1L,
MIR5681A, MIR5681B, FLJ39080, MIR2052, CPS1-IT1, PIKFYVE, PTDSS1, SMARCAL1, ABCA12, VWC2L-IT1, SLC11A1, VIL1, CTDSP1, MIR26B, USP37, IFFO2, CXCR2, GNAI1, LINC00353, FBXO3, CSTF3-DT, CPQ, MAGT1, ATP7A, PGAM4,
COX7B, MYL1, RPE, ACADL, KANSL1L, POP1, IDH1-AS1, IDH1, SLITRK5, LANCL1, MIR4500, TMEM86A, FN1, LOC100130301, STAU2, OGFOD3, TNP1, WASHC5, MIR4500HG, MAGI2-AS2, KHDRBS2, SULF1, LOC100133091, KIAA1549L, NAT10,
CPS1, IGFBP2, RPL37A, CXCR2P1, RUFY4, MATN2, IGFBP5, RPL23AP53, LINC00294, TCP11L1, ATIC, VWC2L, LINC00607, CSTF3, ATRX, CD36, CCNYL1, MIR4775, FZD5, PLEKHM3, CRYGB, CRYGC, CRYGD, CRYGA, LOC100507443,
RAG1, RAG2, IFTAP, LHFPL3, PLXNC1, CAPRIN1, CEP83, SPTY2D1, MISFA, UEVLD, TSG101, LDHAL6A, MTERF3, IGSF22, TMEM51-AS1, TRAF6, CAT, TPH1, DYTN, LOC200726, CPO, PRDM2, MIR3130-1, MDH1B, MIR3130-2,
FASTKD2, CTRC, CASP9, CELA2B, CELA2A, EFHD2, ABTB2, PDPN, ZDHHC11, SDC2, LDHC, COMMD9, TNS1, HNF4G, KCNC1, MYOD1, HPS5, MRGPRX3, SAA3P, FGF16, SAA1, ANO3, METTL21A, CREB1, SGPP2,
PRR5L, SAAL1, SERGEF, MRGPRX4, LOC494141, SAA2-SAA4, SAA4, SAA2, ELF5, ADAM23, MIR2355, KLF7, MIR548F2, CARF, AGMAT, DNAJC16, HIPK3, GPC6-AS2, LINC00559, KCNJ11, ABCC8, RPS6KA6, GTF2H1, PCLO, USH1C,
HIP1, LDHA, LINC00861, DDI2, EHF, POU3F4, MIR3973, EPHA4, ST3GAL3, CHM, CYLC1, RPS26P11, SEMA3A, NAP1L2, NAP1L6P, CDX4, DIRC3, SEMA3E, WDR12, LDLRAD3, SNORD70, MAGEE1, MIR622, DCDC2, SLC35E2A,
CDK11A, CDK11B, CACNA2D1, HDX, GPC5-AS1, CCDC140, RLIM, MAP2K4P1, PABPC1L2B, PABPC1L2A, MIR1343, SLC12A7, FJX1, APIP, TRIM44, FHAD1, CSNK1D, SNORD11, SNORD11B, PBDC1, BCAS1, SLC16A3, PJA1, NALF2, PAX3,
CD44, SEMA3D, XIST, MIR374A, MIR374B, MIR421, MIR374C, ZCCHC13, MIR545, RTL5, FLJ44635, PIN4, ERCC6L, LRRC4C, ENY2, NUDCD1, PDHX, GRM3, ELAPOR2, OR7E14P, NCR3LG1, GCNA, CXCR3, LINC00410, DFFA,
CORT, CENPS-CORT, CENPS, NEXMIF, JPX, SLC16A2, CITED1, RPS4X, PHKA1, PAG1

Low copy number (1314):
BSPH1, PRAG1, EEF1D, PUM2, POGLUT2, BIVM, MTHFS, GYPC, CATSPERH, FAM86B3P, MIR383, OR2T3, ST20-MTHFS, MRPL35, DISP1, TRMT9B, HEXA-AS1, HEXA, TMEM202, EXOSC1, PGAM1, MMS19, ZDHHC16, ANKRD36B, ARIH1,
MARCHF8, C8orf48, DLC1, ZNF286A, CELF6, LOC340357, LONRF1, MIR3926-2, MIR3926-1, FLT3, RAB6B, SUGT1, HNRNPA1L2, SGCZ, NOX4, GUSBP1, HTR2A, GLI2, BCAR3, MIR759, CNMD, PCDH8, VPS36, CKAP2, THSD1,
CHRM3, DAPL1, HS3ST3A1, ZNF207, STK32C, LOC728554, GPAT2, FAHD2CP, OLFM4, LINC00965, MACROD2-AS1, MACROD2, USP17L4, USP17L1, MYLK2, TPX2, SWINGN, GAS6-DT, LINC00552, CDC16, UPF3A, ID1, MIR3193, COX4I2, BCL2L1,
HM13-AS1, PLPP4, LINC00028, MCTS2, HM13, DUSP15, FOXS1, HCK, REM1, DEFB124, DEFB123, MIR1297, BCAT1, GRK1, ATP4B, FAM86B2, GAS6-AS1, GAS6, DEFB119, CCM2L, TEAD3, MAP3K15, DEFB122, DEFB121, RASA3,
XKR7, COMMD7, TM9SF4, POFUT1, PLAGL2, TSPYL3, ZNF705G, FAM86B1, CHAMP1, TMEM255B, DEFB118, PDRG1, TTLL9, TULP1, LOC150776, DEFB116, DEFB115, FAM66B, MAPRE1, MIR548O2, C20orf203, SLC9D1, MIR4287, ESCO2, PBK,
INTS9, DUSP4, EXTL3, MIR4288, MIR4758, RBBP8NL, RPS21, CABLES2, SLCO3A1, MIR3622A, MIR3622B, OGFR, MRGBP, CLU, MIR1257, ELP3, SLCO4A1-AS1, SLCO4A1, MIR133A2, USP17L3, COL9A3, DPH3P1, TCFL5, BPIFB2, USP17L8,
BPIFA4P, BPIFA2, BPIFB6, BPIFB3, BPIFB1, BPIFA1, PSMA7, NFS1, ROMO1, HRH3, ADRM1, LAMA5, ASXL1, KIF3B, LOC149950, TBC1D3C, DEFB134, PNOC, FZD3, RBM39, CFAP36, CCDC25, UNC5C, CHRNA2, PNMA2,
ADAMDEC1, TRIM35, CCL4L1, CCL4L2, C20orf173, FBXO16, DNMT3B, RBM12, LSM14B, MTG2, NKX3-1, STC1, ZNF395, NKX2-6, LINC00558, KIF13B, PPP4R3B, MIR3682, MIR217, MIR216B, MIR216A, SNTA1, NEFL, NEFM, EPHX2,
CDK5RAP1, LINC00659, ZNF341, PXMP4, ADAM7, SPAG4, MIR1-1, CRMA, CPNE1, ERGIC3, FRS2, CEP250, GDF5, SACK1C, BPIFA3, SUN5, NORAD, BPIFB4, OSBPL2, USP32P1, MIR548I3, CHMP4B, PPP1R3B, MIR4660, DIAPH3,
ERI1, SLC35G5, LOC1720, MLLT10P1, TDH, LINC00208, SNORD12C, SNORD12B, ZFAS1, SNORD12, EIF5AL1, PNPT1, HMBOX1, PRORSD1P, GPR75, GNRH1, GATA5, MAVS, C20orf144, NECAB3, E2F1, ACTL10, PTK2B, SCARA3, ADRA1A,
ENTPD4, ANKRD40, MIR124-1, MIR124-1HG, MIR597, MIR1-1HG, MMP24, EIF6, SCAND1, EIF2S2, SS18L1, ARFGEF2, NUGGC, RALY, MIR4755, ASIP, AHCY, CLDN23, NOL4L, MIR1207, RPL23AP32, RPS27A, DEFB135, CLHC1, UQCC1,
TMSB10, ZNFX1, KCNB1, MIR1258, MAP1LC3A, TP53INP2, MIR644A, DYNLRB1, NEIL2, PIGU, TNFRSF10A, R3HCC1, TNFRSF10A-DT, NCOA6, MIR548AE2, FRG1BP, MIR598, MIR1322, ERLEC1, KCTD9, CDCA2, EFEMP1, PHF20, CCL3L1, CCL3L3,
CBFA2T2, CCDC88A, PPP2R2A, ASB3, LINC00494, LUC7L3, PROCR, EDEM2, TRPC4AP, HMGB3P1, ACSS2, LOC100507156, MYH7B, MIR499A, MIR499B, GSS, CNBD2, DDX27, RAB11FIP5, XPO7, NPM2, FGF17, DOK2, SFTPC, REEP4,
LGI3, MIR320A, POLR3D, PHYHIP, PIWIL2, LOC286059, AAR2, DPYSL2, CWC22, EPB41L1, FANCL, CSE1L, SORBS3, C8orf58, PDLIM2, BIN3-IT1, UTP14C, ALG11, MRPS31P5, NEK3, NEK5, CCDC70, FAM167A-AS1, B4GALT5, DHRS12,
MIR4703, DLEU7-AS1, MTIF2, RNASEH2B-AS1, GFRA2, FUNDC2P2, ITCH, DEFB136, EBF2, CHMP7, TNFRSF10D, TMEM92, PDK2, SAMD14, DLX3, DLX4, SOX7, SGCA, H1-9P, PPP1R9B, COL1A1, CHAC2, ZNF385B, DOCK5, FAM161A,
CCT4, BNIP3L, NEUROD1, GPR75-ASB3, MIR5192, MRPL27, ACSF2, RSAD1, CHAD, CACNA1G-AS1, EPN3, MYCBPAP, SPATA20, EME1, LRRC59, LBX2, PCGF1, TLX2, LBX2-AS1, WBP1, AUP1, MTHFD2, DQX1, MOGS, FAM117A,
TTC31, LOXL3, SLC35B1, CCDC142, MRPL53, DOK1, HTRA2, TAC4, FLJ45513, INO80B-WBP1, INO80B, KAT7, DGUOK, TET3, MOB1A, BOLA3-DT, NUP35, DNAJC10, FRZB, EMX1, SPR, SFXN5, CCT7, ACTR3BP2, SMYD5,
NOTO, PRADC1, NUDT18, HR, DMTN, FBXO41, STAMBP, C2orf78, DUSP11, ACTG2, TPRKB, RHOBTB2, TNFRSF10B, LOC254896, UBE2E3, NAT8B, SNRNP27, SNRPG, NFU1, LOC100133920, GUSBP10, MPHOSPH10, MIR1206, PAIP2B, PSME4,
MIR1205, MIR1208, CLEC4F, FIGLA, WDFY2, LOC100506990, TUBA3D, RNASEH2B, FAM133DP, TRABD2A, SUCLG1, LOC90784, PHC3, TGFA, ANKRD53, VAX2, OR7E91P, TEX261, GATA4, WFIKKN2, TOB1-AS1, TOB1, CD207, TIMCC, C8orf74,
MTMR9, REG1CP, REG3A, SNORA70B, AHSA2P, MIR4437, DCTN1, DCTN1-AS1, C2orf81, WDR54, RTKN, MIR4264, CTAGE10P, GKN2, BMP10, MIR3613, B3GNT2, KCNRG, TRIM13, FER1L4, XYLT2, MIR16-1, ABCC3, MIR5000, SPRYD7,
SLC4A5, HK2, M1AP, SEMA4F, SUCLA2, BOLA3, COX5B, NUDT15, MED4-AS1, MED4, CCDC85A, CYP26B1, MLNR, ZNF638, KCNK15, CCN5, DEFA5, EGR4, PCBP1-AS1, PCBP1, NAT8, LINC01816, C2orf42, ALMS1, FHIP2B,
PREX1, MIR3646, TTPAL, GCFC2, MXD1, ASPRV1, HOXB7, MIR3126, VRK2, SELENOT, PCYOX1, VWA3B, CNGA3, TIA1, STAU1, MFHAS1, EGR3, GMCL1, FAM124A, SERPINE3, MIR5693, RAB1A, SLC1A4, ATP7B, BMP1,
MIR4784, MZT2A, NCOA3, CTBP2, LGALSL, MIR4434, LOC339807, LOC100131496, PTGIS, LINC01260, MAT2A, LOC100630918, GGCX, PKIG, SERINC3, LOC284080, NAGK, FAM90A2P, TNKS, ATP6V1B1, CTSB, XPO1, EBPL, ARL11, OSER1-DT,
DLEU7, MIR15A, PHF11, FITM2, GDAP1L1, MIR4659A, MIR4659B, KCMF1, DEMA1, LOC339803, SANBR, PEX13, R3HDML, FAM66E, MIR561, LOC100132215, OTX1, ITM2B, CDADC1, GPR139, SETDB2, ZSWIM2, LOC157273, PPP3CC, HOXB-AS3,
HOXB6, HOXB8, ANTXR1, DEFA3, GFPT1, SNORA36C, FBXO48, LOC100287015, TXNDC9, LYG1, C2orf15, LIPT1, LOC400958, CEP68, INTS6, MYL9, RAB5IF, OSER1, SLA2, TGIF2-RAB5IF, TGIF2, FAM95A, LOC644838, ETAA1, C1D,
MIR3616, EVA1A, MEIS1-AS3, SERTAD2, DNAH6, MIR4779, TGOLN2, LOC284950, POLR1A, CAPG, VAMP5, VAMP8, SH2D6, TMEM150A, C2orf68, RNF181, USP39, ATOH8, SFTPB, GNLY, ZMYND8, ITGA3, FKBP9P1, SNORA15, CCT6A,
PSPH, RTN4, ITPRID2, SNORD94, PTCD3, PIR, RIMS4, KPNA3, MDH1, ST13P4, GS1-24F4.2, ZNF716, CACNA1G, DLEU2, DLEU1, LRRTM1, GTF2F2, AGPAT5, HOXB1, MIR10A, NCKAP1, HOXB2, HOXB3, HOXB4, HOXB5,
REL-DT, REL, PAPOLG, PUS10, TFPI, DBIL5P2, PHB1, NXPH3, GULP1, DSN1, PELI1, ACTR1B, SLC2A10, TP53RK, UNC50, COA5, MGAT4A, ZAP70, AAK1, DEFA4, PLEK, ANXA4, TMEM272, GGT8P, EIF5B,
MITD1, MRPL30, REV1, APLF, HOXD4, HOXD1, HOXD3, MIR10B, HAGLR, LYG2, TSGA10, CHST10, PDCL3, SLC39A14, UTP18, ANKRD20A8P, CNRIP1, PNO1, MIR4778, WASHC2A, PRSS55, AFTPH, ELMOD3, ST3GAL5, ZNF479,
CHCHD2, NUPR2, PHKG1, SNORA31, TPT1, SUMF2, SLC25A30, MRPS17, ZNF713, COG3, NME2, NME1-NME2, NME1, SPAG9, TEKT4, LOC442028, ACTR2, USP34, PPP1R1C, DYSF, ITGA4, IMMT, PIR-FIGF, REG1B, NEMP2,
UGP2, MFSD6, GKN1, LOC654342, HOXB13, PRAC2, PRAC1, MIR3185, DUSP19, SLC35H1, CDH22, ZNF334, ZNF663P, OCSTAMP, ELMO2, MKRN7P, SLC12A5, MIR196A1, HOXB9, NCOA5, CD40, NTSR1, TPT1-AS1, LINC01116, MIR1246,
COL3A1, MIR3606, MIR1245A, MIR1245B, DEFB1, DIRC1, MIR3129, LOXL2, COL5A2, BCL11A, MIR4432, MAL, NGFR, CBX1, MIR1203, SNX11, NFE2L1, FAM171B, NDRG3, PINX1, C2orf92, LINC00977, PCMTD2, HNRNPA3, MTX2,
HOXD8, HOXD9, HOXD-AS2, HOXD12, HOXD10, HOXD11, LONRF2, NMS, JPH2, DNAAF10, SPOP, DLGAP4, PHOSPHO1, FLJ40194, PPP3R1, FKBP7, PTPN14, SULF2, ADA, RETSAT, HNF4A, LINC01122, BLK, KCNIP3, PROM2,
COMMD1, CERKL, NABP1, WFDC12, NAB1, WFDC5, KCNS1, STK4, YWHAB, PI3, SEMG2, REG3G, ARHGAP25, CD8A, DKFZp434L192, WFDC9, WFDC10A, WFDC11, WFDC6, SPINT3, EPPIN, EPPIN-WFDC6, WFDC10B, WFDC13, CALCOCO2,
GIP, ATP5MC1, SNF8, UBE2Z, EHBP1, SLPI, POLE4, RBPJL, SYS1, SDC4, TP53TG5, OC90, UBE2C, TNNC2, ZNF804A, CYSLTR2, EXOC6B, ASAP1-IT1, FNDC3A, MIR152, COPZ2, CDK5RAP3, VOPP1, RPL31, SNORD89,
CNOT11, RNF149, MIR5696, TBC1D8, ALMS1P1, SMYD1, FABP1, TMEM131, IL18RAP, MIR4772, IL33R, IL18R1, L3MBTL1, BIN3, SRSF6, MIR4780, MYBL2, MIR3128, NFE2L2, SCARA5, EVX2, TMEM207, HOXD13, PEBP4, TMEM182,
SLC67A2, SLC9A2, PJVK, IFT70A, TTN-AS1, IFT70B, RBM45, CRACDL, SEPTIN14, MEIS1, SIAH3, STMN4, MBTD1, SCRN3, CIRSR, SP9, LINC01305, NIPSNAP2, CBY2, DEFA6, PDK1, ZC3H15, ICAM2, ZNF514, ZNF2,
PRR29, MRPS5, SLC13A3, GMNC, SNAR-I, STK4-DT, PABPC1L, SEMG1, RCBTB1, PLTP, CTSA, PCIF1, SNX21, MMP9, TTLL6, ADAM28, LOC650226, WFDC2, PIGT, SNORD104, SNORA50C, ASAP1-IT2, ANAPC1P1, IGF2BP1, MATN4,
XKR5, FSIP2, MTCL2, MCEE, PNPO, PRR15L, KCNH6, ACE, SP2, EGFR-AS1, SNORD92, SEC61G, SNORD53, GNGT2, ABI3, LINC00309, HPYR1, FTSJ3, PSMC5, TCAM1P, TRIM43B, TMEM71, GH1, SMARCD2, INPP4A,
KRCC1, CCAR2, IFT52, GTSF1L, VPS54, THNSL2, TBKBP1, KPNB1, TBX21, CLDN1, CLDN16, LNPK, TOX2, RB1-DT, PLEKHA3, AGPS, PRKRA, FOXI3, FDFT1, CHMP3, KDM3A, LINC00462, WDR43, LINC00563, ZC3H13,
CPB2, CPB2-AS1, TRIM43, RUBCNL, CYB561, RAPGEF4-AS1, METTL8, SLC25A12, FAHD2A, DYNC1I2, DLX2, CDCA7, ERICH6B, SYTL5, TOMM34, DCAF17, TNFRSF10C, ZSWIM1, SPATA25, NEURL2, WFDC3, DNTTIP1, ZSWIM3, ACOT8, ZNF335,
MIR5194, MYO1B, MILR1, MIR5047, DDX5, MIR3064, POLG2, PLEKHM1P1, ARHGAP27P1, GSDMC, DCAF7, CHRNA1, WIPF1, CALCRL, TCF7L1, TACO1, LOC729683, MAP3K3, LIMD2, STRADA, SP6, ITGAV, SCRN2, LRRC46, MRPL10,
VSTM2A-OT1, VSTM2A, CSHL1, SCN4A, CD79B, OSTN, IL1R2, MRPL45P2, MARCHF10, CLIP4, MRC2, PCARE, LYPD2, SLURP1, THEM6, CYP11B1, LOC100130691, LY6E, NPEPPS, CYP11B2, LY6S-AS1, LY6E-DT, PDE11A, LY6H, SPMIP9,
EIF2AK3, TRMT61B, SPDYA, TLDC2, PCGEM1, RPIA, RFX8, CACNG5, RNF103, TTN, SPTBN1, APOH, GPR155, OLA1, GORASP2, ZNF696, MAFA, ZFP41, GLI4, DBNDD2, ANKRD11, GLS, GAD1, CD8B, METTL2A,
ATF2, MIR933, ATP5MC3, CEP95, CHN1, CCDC47, CAB39L, B4GALNT2, PYDC2, LRRC37A3, GNA13, AMZ2P1, PECAM1, IL1R1, MAP3K20-AS1, IL36R, P3H2, SAMHD1, ARC, MAP4K4, GML, PSCA, LOC100288181, LY6K, EMILIN3,
LPIN3, HHLA1, ECRG4, MIR634, RGS9, ERN1, LCP1, TLK2, SP3, TOP1MT, LOC729732, DLX1, GSDMD, NAPRT, MROH6, CHCT1, SYS1-DBNDD2, PROKR1, STAT4, LINC01124, SP5, TBC1D3P2, EFCAB3, TUSC3, LANCL2,
PPP1CB, CCDC50, XKR6, LOC100505716, OR4C11, OSBPL7, EGFR, LOC285000, DDX42, UTS2B, DNAAF11, SLC9A4, MAFB, ARID5A, NEURL3, LINC01114, POU3F3, PANTR1, MAP3K20, LINC01102, MRPS9, FHL2, APPBP2, LOC375196, GPR45,
TGFBRAP1, ANKRD36BP2, ADGRB1, GUCY1B2, ZNF652, PLCG1, RNU6-66P, RHPN1, RHPN1-AS1, TMEM178A, MYL4, KRT16P2, METAP1D, EML6, NDRG1, ITGA6, CAVIN2, MIR4737, AXIN2, HEATR6, SCARNA20, SNAR-H, TMEFF2, SMURF2, TUBD1,
DHX40, GPR20, WNT3, CEBPZ, SULT6B1, CEBPZOS, NPAS2, USP32, CFAP210, PHOSPHO2, MIR3127, CNNM4, ANKRD39, ANKRD23, CNNM3, PPIG, LMAN2L, FER1L5, KANSL3, AFF3, KLHL23, SSB, METTL5, COX11, TSLIG2,
ESD, CYP1B1, HNRNPLL, TFDP1, QPCT, ZHX3, UBR3, TOP1, THUMPD2, EFCAB13, TANC2, MIR4436A, CDKL4, HPVC1, LINC01300, HAT1, SPRED2, WDPCP, UXS1, CYBRD1, RNFT1, CA4, WFDC21P, LOC653653, LRMDA,
RP1L1, PCTP, LOC100288911, SNX17, EIF2B4, GTF3C2-AS1, ZNF513, TRIM54, KRTCAP3, FNDC4, MPV17, NRBP1, GCKR, SLC30A3, IFT172, UCN, DNAJC5G, GTF3C2, FTH1P3, PPM1G, EMILIN1, KHK, RPS6KB1, PLB1, PRR30,
PREB, ABHD1, SLC5A6, OST4, CGREF1, TCF23, ATRAID, SPATA31H1, TMEM100, MMD, FEZ2, TFCP2L1, TSN, CERS6-AS1, SPC25, DHRS9, WNT9B, ITGB3, ADD2, LOC728819, PRKD3, SGK2, GPATCH11, EIF2AK2, HLF,
SEMA4C, FAM178B, CYRIB, KLHL41, BBS5, FASTKD1, PHOSPHO2-KLHL23, RPRML, MORN2, DHX57, MIR5089, PPM1D, NRBP2, PUF60
